GO term: oocyte morphogenesis
Species: Drosophila melanogaster
Database: Gene Ontology annotations
Description: The process in which the structures of an oocyte are generated and organized. This process occurs while the initially relatively unspecialized cell is acquiring the specialized features of an oocyte.
Identifier: GO:0048601
Synonyms: oocyte morphogenesis during differentiation
Parent terms: is a cell morphogenesis; is a developmental process involved in reproduction; part of oocyte development
Aspect: biological process
Evidence codes: IDA direct assay; IMP mutant phenotype

Genes annotated directly (3):
- Gprk2 (G protein-coupled receptor kinase 2): involved in, IMP PMID:9217001
- Smn (survival motor neuron): involved in, IMP PMID:12783845
- fry (furry): involved in, IDA PMID:20406475
